Set: TG(18:2(9Z,12Z)/22:2(13Z,16Z)/22:6(4Z,7Z,10Z,13Z,16Z,19Z))
Species: Homo sapiens
Database: Harmonizome dataset HMDB Metabolites of Enzymes
Link: http://www.hmdb.ca/metabolites/HMDB52709
Set type: metabolite
Association: protein-metabolite associations by manual literature curation
Measurement: association by literature curation

Genes (34):
APOA1, APOA4, APOA5, APOB, APOC3, APOE, CD36, CEL, CES1, CETP, CPT1A, CPT1B, CPT2, DGAT1, DGAT2, LIPA, LIPC, LIPE, LIPF, LIPG, LPL, MGLL, MOGAT1, MOGAT2, MOGAT3,
MTTP, P4HB, PLB1, PNLIP, PNLIPRP1, PNLIPRP2, PNPLA3, PNPLA4, SLC27A1
